# FOXP1 (forkhead box P1)

Organism: Homo sapiens
Source: TFLink, small-scale evidence

Targets (4):
- HIP1R (huntingtin interacting protein 1 related): chromatin immunoprecipitation assay, inferred by curator [GTRD, ReMap, TRRUST]; PMID 29087512, 29126285, 27924024, 23884370
- KLK3 (kallikrein related peptidase 3): inferred by curator [TFe_via_DoRothEA, TRRUST]; PMID 18640093, 29087512, 22458515
- KLKB1 (kallikrein B1): chromatin immunoprecipitation assay, inferred by curator [GTRD, TRRUST]; PMID 18640093, 29087512, 27924024
- RAG1 (recombination activating 1): chromatin immunoprecipitation assay, inferred by curator [GTRD, ORegAnno, PAZAR, ReMap, TRRUST]; PMID 29126285, 26578589, 21655267, 18971253, 27924024, 29087512
